Organism: Xenopus laevis
Source: Alliance of Genome Resources disease annotations
Further genes annotated only to more specific terms: 701
Evidence codes: IEA electronic annotation

Associated genes (11):
- drd4.L (dopamine receptor D4 L homeolog): implicated via orthology, IEA based on DRD4 (Hsa)
- pde10a.S (phosphodiesterase 10A S homeolog): implicated via orthology, IEA based on PDE10A (Hsa)
- polg.L (polymerase (DNA) gamma, catalytic subunit L homeolog): implicated via orthology, IEA based on POLG (Hsa)
- drd2.S (dopamine receptor D2 S homeolog): implicated via orthology, IEA based on DRD2 (Hsa)
- pde10a.L (phosphodiesterase 10A L homeolog): implicated via orthology, IEA based on PDE10A (Hsa)
- ttpa.L (tocopherol (alpha) transfer protein L homeolog): implicated via orthology, IEA based on TTPA (Hsa)
- upb1.S (ureidopropionase, beta S homeolog): implicated via orthology, IEA based on UPB1 (Hsa)
- drd2.L (dopamine receptor D2 L homeolog): implicated via orthology, IEA based on DRD2 (Hsa)
- drd4.S (dopamine receptor D4 S homeolog): implicated via orthology, IEA based on DRD4 (Hsa)
- gstp1.L (glutathione S-transferase pi 1 L homeolog): implicated via orthology, IEA based on GSTP1 (Hsa)
- gstm1.S (glutathione S-transferase mu 1 S homeolog): implicated via orthology, IEA based on GSTM1 (Hsa)

Disease: movement disease
A brain disease that is characterized by a clinical syndrome of either hyperkinetic movement or hyperkinetic movement unrelated to weakness or spasticity.
Identifier: DOID:480
Synonyms: Dyskinesia Syndrome; dyskinesia syndromes; Etat Marbre; Movement Disorder; Movement Disorders; Movement Disorder Syndrome
Parent terms: is a central nervous system disease; is a brain disease
Child terms with annotated genes: guanidinoacetate methyltransferase deficiency (2); Parkinsonism (242); congenital mirror movement disorder (8); neurodevelopmental disorder with involuntary movements (2); choreatic disease (131); Stiff-Person syndrome (1); extrapyramidal and movement disease (1); Angelman syndrome (4); tic disorder (11); pantothenate kinase-associated neurodegeneration (7); multiple system atrophy (27); dystonia (83); progressive supranuclear palsy (8); Wilson disease (3); Dyskinesias (488)
